Gene list: PMC7396774 F5
Species: Homo sapiens
Database: Enrichr library PFOCR Pathways 2023
Study: PMC7396774
Set type: genes read from a pathway figure of a published paper
Resource: https://pfocr.wikipathways.org/

Genes (32):
BUB3, SMAD3, CDC7, MCM5, CDK4, MYT1, CDK1, CDC6, CDK7, CDC45, CDK2, APC, CDC20, MAK, MCM4, MCM2, SMAD2, E2F4, CDH1, MDM2, E2F1, RAD21, SMC3, DBF4, SMAD4,
ORC2, SKP2, MCM6, CDK6, MCM3, PCNA, CDC25A
